Term: myoblast
Species: Homo sapiens
Database: TISSUES (Jensen lab), knowledge channel; confidence from 1 to 5
Description: An embryonic cell that becomes a cell of muscle fiber.
Identifier: BTO:0000222
Parent terms: part of embryo
Aspect: BrendaTissueOBO

Genes annotated directly (3):
- KCNH1 (potassium voltage-gated channel subfamily H member 1): confidence 4, UniProtKB-RC
- SOX6 (SRY-box transcription factor 6): confidence 4, UniProtKB-RC
- SKIL (SKI like proto-oncogene): confidence 4, UniProtKB-RC
